Taf3 (TATA-box binding protein associated factor 3)
Mus musculus, ChIP-Atlas target genes

Method: ChIP-seq peaks within 1 kb of the transcription start site, averaged over public experiments; at most 1,000 genes are listed

Genes ranked by mean peak score (1000):
Taf5, Rpl26, Mcu, Rpl5, Snrpb, Ranbp3, Rps6, Pcif1, Bcl2l13, Rpl11, Dynlt2a2, Dynlt2a3, Rpl17, Tank, Ermardl2, Rps15, Tcte3, Ermardl1, Erdr1x, Rps3a1, Rps10, Sf3b3, Cog4, Rpl6, Rpl29,
Sin3b, Rpl18a, Rps3, Anp32e, Zfp512, Rps14, Eef2, Uhmk1, Fam204a, Selenot, Rpl32, Tango6, Rps17, Usp21, Dnajc11, Tsnaxip1, Ranbp10, Oaz1, Paip2b, Taf4, Rpl27, Sub1, Pbld2, Hnrnph3, Slc9a1,
Rpl35a, Iqcg, Gosr1, Por, Raly, Fus, Rpl7l1, Rpl10a, Ube2l3, Nsfl1c, Hmgxb4, Fam133b, Snrpd1, Sec62, Prrc2a, Utp14b, Acsl3, Rpl31, Rpl9, Lias, Rpl23, Rabep1, Rpl34-ps1, Rpl34, Taf1d,
Bkgd, Peli1, Dhx9, Rpsa, Mrps7, Gga3, Mtf2, Mtg1, Rpl7a, Med22, Abl2, Ddx39b, Spg11, Prpsap2, Rpl37a, Ube3b, Kctd10, Wbp11, BC049715, Rps19, Rpl15, Nkiras1, Puf60, Snrnp70, Lman2l,
Agk, Lrp6, Rpl13, Tmbim6, Cep43, Rpl8, Sphk2, Rpl18, Urgcp, Casc3, Pradc1, Cct7, Otub1, Rapgef6, Sec61a2, Dhx30, Kat6a, Isca1, Yeats4, Rps24, Pcnp, Rps7, Cse1l, Nploc4, Poldip3,
Rbx1, Ndufa6, Ctnnb1, Snrpe, Apc, Ptpa, Crat, Nmt1, Rps8, Cyth2, Epc1, Sap130, Dynlt1b, Sem1, Psmd7, Uspl1, Dot1l, Myl12a, Zfp963, Map2k4, Jtb, Eef1g, Tex30, Dtd2, Trap1,
Uqcrq, Nus1, Dnaja3, Tmed9, Gtf2a2, Ints14, Abraxas2, Ndfip1, Csgalnact2, Mapk1, Anapc1, Slc2a1, Gtf3c5, Mtres1, Slc72a1, Tzmp1, Rps20, Rps26, Fbxo28, Fastk, Fam53c, Sugct, Mplkip, Ppp1r2, Slc18a1,
Atp6v1b2, Cdk12, Topors, Rps15a, Scoc, Hexim2, Zfp433, Gm32687, Uqcrh, Lrrc41, Polr2a, Cct4, Ogfod1, Nudt21, Tmco1, Rpl24, Zcchc4, Taf6, Cnpy4, Ppp2r2a, Wdr82, Ccnl2, Rack1, Styxl1, Mdh2,
Ndufab1, Aplp2, Pofut1, Plagl2, Ncapg, Ube2v2, Hemk2, Rpl27a, Lrch3, Ylpm1, Atp13a1, Rps28, Ndufa7, Eif2s1, Atp6v1d, Uqcrc1, Slc25a3, Denr, Rpl22l1, Naca, Zwilch, Rpl4, Mkrn2, Rps4x, Necap1,
Tubgcp3, Hnrnpm, Snw1, Tomm20, Exosc10, Rps21, Stk11, Ube2d2a, Sugp1, Mau2, Wdr43, Vps4a, Tcerg1, Tab1, Psmd3, Etaa1, Sspn, Ywhaq, Rpl12, Lrsam1, Gadd45gip1, Tbc1d20, Dnaja1, Srsf7, Atp5f1b,
Zfp868, Eci1, Zkscan8, Krr1, Ptpn2, Cdk5rap1, Ube4b, Rpl14, Pskh1, Rpl22, Psma2, Mrpl32, Maml1, Rbm39, Glg1, Rnaset2b, Eef1ece2, Eef1akmt4, Alg3, Hjurp, A730008H23Rik, Eif3d, Mydgf, Rhbdd3, Ewsr1,
Timm50, Supt5, Ccdc88a, Rbm17, Rbm34, Slc30a6, Rplp0, Oxa1l, Ddx55, Upf1, Sart1, Mob1a, Chrac1, Ube2z, Micos10, Ddi2, Fpgs, Pank2, Dnajc8, Atp5if1, Uqcrb, Ramacl, Slbp, 2510002D24Rik, Srfbp1,
Copg1, Rnf26, Drg1, Canx, Mrpl9, Rnaset2a, Rplp1, Luc7l, Ndufb1, Cpsf2, Ndufc2, Lipt2, Spg7, Znrf1, Exoc6b, Coq9, Ciapin1, BC005537, Trir, Slirp, Nrp, Alkbh1, Serinc3, Phkb, Itfg1,
Asph, Nfu1, H3f3b, Dnm1l, Ndel1, Cdc5l, Sbno2, Rps23, Mettl16, Abhd10, Tmem165, Pnn, Ywhae, Srsf5, Wasf2, Naa25, Galnt10, Aars2, Psmd4, Cnbp, Rab22a, Nanp, Spc25, Med4, Zfp346,
Psmd11, Atp11b, Atad2, Cyhr1, Pole4, Nfyc, Mcl1, Zfp996, Psph, Cct6a, Mmaa, Cdc42se2, Ndufb8, Metap1, Rbm14, Gm21992, Rpl36, Csnk1d, Arf1, Trim24, Serbp1, Rpl37, Atxn7l2, Ccnt2, Med1,
Dpp8, Mrpl58, Sfpq, Dmxl1, Ppp1r12b, Rnps1, Pgam1, Gpatch8, Chek1, Rwdd1, Paxip1, Adpgk, Oga, Tigd5, Eef1d, Ap1g1, Pum1, Ddx39a, Snu13, Lman1, Psma3, Polr2c, Notch2, Wdr33, Ubn2,
Eif2s2, Crlf3, Rbm12, Cpne1, Qsox2, Bcas2, Iws1, Adprs, Tpst1, Bacc1, Rps29, Mkln1, Eef1e1, Csnk1a1, Pak2, Zfand5, Sucla2, Nup50, Agfg1, Acin1, Rfwd3, Nucleolin, Atf4, Ddx5, Cep95,
Ppp2r5a, Faf2, Zc3hc1, Srp68, Psmd12, Ddx23, Wdr5, Dnajc1, Cct2, Zswim4, Rnf169, Cdkal1, Mtch2, Tmem87b, Ndufc1, Hsp90ab1, Rpl19, Pcf11, Farsa, Dars1, Ppp1r7, Pask, Dctn4, Tatdn3, Nsl1,
Btaf1, Mrpl15, E4f1, Kat8, Txnl4a, Naa12, Rabl6, 1700123O20Rik, Fxr2, Zfp11, Crk, Fam91a1, Tsen15, Cmtm6, B230219D22Rik, Cd164, Rcc1l, Nelfa, Ergic2, Grpel2, Srebf2, Prdx1, 9530068E07Rik, Ifrd2, Kif20a,
Brd8, Sufu, Cox10, Haus1, C1qbp, Als2, Nup62, Il4i1b, Atf5, Api5, Tasor, Rab3gap1, H3c6, Psip1, Tdp2, Acot13, Rps13, Zfp119b, U2af1, Pgam5, Ttc17, Kctd5, Nop58, Tra2b, Psmc6,
Ahctf1, Dohh, Zdhhc13, Ndufa2, Ik, Mrfap1, Clk4, BC049762, Sgf29, Cks2, Bclaf1, Trit1, Rps27a, Clhc1, 2310009B15Rik, Ddx1, Rps2, Sdhb, Arhgap29, Mob1b, Dzip3, Cip2a, Swi5, Golga2, Rpn1,
Rpl7, Rnf34, Tm9sf4, Mrps35, Rsrp1, Glce, Nsmce4a, Ddhd2, Kat7, Chchd2, Mcat, Rbm27, Ckap2, Vps52, Rps18, Mrps18a, Eef1akmt2, Actn4, Txndc15, Kif23, Khdc4, Eif3b, Kansl2, Errfi1, Gorasp2,
Champ1, Armc8, Pfdn5, Shprh, Pttg1ip, Lin9, Ephb3, Capn7, Xrra1, Spcs2, Kpna2, Bsg, Etfrf1, Dnai7, Herc2, Dnajb1, Tmem94, Hnrnpc, 4921524J17Rik, Kifbp, Adrm1, Tmem11, Rpl3, Kdm4d, Cwc15,
Nabp1, Rtn3, Rad1, Brix1, Ppp2r1b, Ints1, Rab5b, Drc8, H3f3a, Zfp638, Hnrnpf, Edc4, Abraxas1, Plekhf2, Nol7, Pcm1, Nudt1, Hacd2, Rplp2, Rpl38, Szrd1, Matr3, Ubb, Sarnp, Ormdl2,
Prkar1b, Dnaaf5, Ndufs3, Kbtbd4, Ggps1, Arid4b, Rpe, Zscan25, Eloa, Map1lc3b, Tvp23b, Nup188, Dolk, Cox5a, Kctd2, Atp5pd, Hadhb, Hadha, Xpr1, Ppie, Rrbp1, Glrx3, Rpl28, Adss, Tcta,
Rhoa, Usp37, Cnot9, Txndc11, Rsbn1l, Prdx3, Ndufs4, Pithd1, Atp5mc2, Rps12, Cnot4, Tsc1, Btbd10, Sap18b, Sap18, Taf3, Fnta, Rpn2, Mroh8, Polr2m, Eed, Sft2d3, Wdr20, Zfp866, Napepld,
Zfp959, Map2k1, Hibadh, Sh2b3, Uros, Bccip, Kif5b, Med7, Rpain, Psmb2, Thop1, Lrrc47, Stxbp4, Cox11, Rpp21, Rpap1, Mrpl39, Ubxn2b, Flvcr1, Uba2, Rsrc2, Kntc1, Exosc2, Pcnx4, Cct8,
Ulk1, Dynll1, Insig2, Tubb4b, Zfp397, Rc3h2, Phax, Eif4b, Aldh7a1, Smg5, Ppp2cb, Cox7c, Crebzf, Hapstr1, Heatr6, Ccm2, Grb2, Cdan1, Herc4, Tmem217, Tbc1d22b, Trappc8, Lamp1, Dennd6a, Dnaja2,
Akr1a1, Tmod3, Dgcr8, Ssbp1, Eif2b5, Rraga, Rad54l2, Morc3, Cnot11, Hspa4, Hddc2, Atp5mj, Jpt1, Nubp1, Ube2h, Zswim7, Ttc19, Gnpat, Gm33989, Fsaf1, Mcm6, Exosc8, Alg5, Evi5, Ttc14,
Ankle2, Psmb5, Snrnp48, Smc3, Ptcd2, Mrps27, Tbc1d14, Wdr75, Ociad1, Ermp1, Usp53, Pex14, Lin7c, Rpl36al, Mgat2, Cdk5rap2, Ythdf2, Zfp655, Tmx3, Dexi, Trmt10c, Btbd8, Txndc9, Naa20, Eif5b,
Gars1, Eif3f, Tubg1, Thrap3, Tfrc, Retreg3, Cry2, Eif1, Agps, Tax1bp3, Emc6, Rlf, Cnot6, Serp1, Eif2a, Wdr70, Eif3e, Uba6, Mrpl38, Fech, Gtf2b, Pdcd2l, Resf1, Top3b, Tomm40,
Gls, Mylip, Gadd45a, Pin1, Eif3a, Taf2, Sbno1, Eef1a1, Cdc23, Pkm, Map2k2, Atp1b3, Hic2, Srp9, Eif3j2, Eif3j1, Zswim6, Sae1, Zfp574, Cyc1, Akap13, Rae1, Hif1an, Rsbn1, Ninl,
H2ax, Sp1, Usf1, Tra2a, Eefsec, Pias1, Commd2, Stk17b, Rnf4, Ensa, Bdp1, Sltm, Mbtps1, Cops6, Timm44, Fkbp5, Cdc16, Atp5f1a, D030056L22Rik, Rexo1, Rnf220, Smc5, Faf1, Mto1, Kctd3,
Nudc, Fam53a, Zfp119a, Aldh3a2, Atp5po, Zyg11b, Ppp3cb, Cox7a2, Armc5, Zfp696, Ebpl, Ccnf, Rbm15, Klf7, Hbs1l, Mcph1, Immt, Anapc10, Abce1, Iba57, Zkscan1, Tsacc, Cct3, Acly, Pikfyve,
Idh1, Pfdn2, Nit1, Pcnt, Zfp991, Csrnp2, Itm2b, Rab7, Hsd17b12, Dnajc19, Atp5mf, Zdhhc17, Heatr3, Rpl21, Kansl1, Hint1, Ppp1r8, Cds2, Rxylt1, Nars2, Ilf2, Pstk, Ythdc1, Selenos, Rab10,
Garem1, Dnajc13, Zfp212, Etv5, Vcl, Fancl, Pibf1, Dis3, Rere, Mdm4, Kbtbd8, Rsl1d1, Srp54c, Srp54b, Eif5, Mphosph9, Mtrfr, Polg2, Terf2, Oip5, Nusap1, Nprl3, Nop53, Net1, Atp5me,
Csnk2a1, Pggt1b, Fnip1, Rrp7a, Psmb7, Brk1, Mtdh, Ddx18, Crls1, Anapc5, Laptm4a, Cwc22, Ipo9, Eml4, Slc25a32, Dcaf13, Tada3, Arpc4, Polk, Cert1, Ccdc174, Rps27l, Ss18, Dync1li2, Stat2,
Mrps28, Ubn1, Glyr1, Ubr5, Rnf38, Utp20, Cenpw, Gsk3a, Zc3h15, G3bp1, Tacc1, Pdpr, Snap47, Jmjd4, Zc3h10, Celf1, Gcfc2, Capza2, Ranbp2, Asah1, Tiparp, Itpr1, Rtkn2, Akirin1, Ppa2,
Naa16, Fam3c, Zfp267, Sgo1, Fem1c, Vac14, Rmi1, Hnrnpk, Rtf1, Carnmt1, Plag1, Mrnip, Rnf216, Rac1, Pbrm1, Psmd5, Ppp2ca, Psmg3, Usp10, Mcm3, Fam227b, Dtwd1, Exosc6, Ttc1, Ints8,
Ufl1, Rad23b, Calm3, Ube2n, G3bp2, Fbxo31, Cct5, Atpsckmt, Snx13, Ncbp3, Adam10, Kansl3, Nol11, Hectd4, Relb, Sipa1l2, Auh, Gfpt1, Fam162a, Mix23, Atp5mc1, Wnk1, Pcmt1, Mrpl42, Gcsh
